# 3-hydroxy-2-methylbutyryl-CoA dehydrogenase activity

Organism: Bos taurus
Source: Gene Ontology annotations
Aspect: molecular function
Evidence codes: IEA electronic annotation; ISS sequence or structural similarity

Catalysis of the reaction: NAD+ + 2-methyl-3-hydroxybutyryl-CoA = NADH + H+ + 2-methylaceto-acetyl-CoA.

Genes annotated directly (1):
- HSD17B10 (hydroxysteroid 17-beta dehydrogenase 10): enables, IEA; ISS

Identifier: GO:0047015
Parent terms: is a oxidoreductase activity, acting on the CH-OH group of donors, NAD or NADP as acceptor
